Organism: Escherichia coli K-12 MG1655
Source: iModulonDB, dataset precise815
Method: independent component analysis of an RNA expression compendium
Expression variance explained: 0.04%

Member genes:
- insC-1 (b0360): IS2 element protein InsA [Replication, recombination and repair]
- insD-1 (b0361): IS2 element protein [Replication, recombination and repair]
- insD-2 (b1402): IS2 insertion element protein InsB [Replication, recombination and repair]
- insC-2 (b1403): IS2 insertion element repressor InsA [Replication, recombination and repair]
- insD-7 (b1578): Qin prophage; putative transposase [Replication, recombination and repair]
- insD-3 (b1996): CP4-44 prophage; IS2 insertion element protein InsB [Replication, recombination and repair]
- insC-3 (b1997): CP4-44 prophage; IS2 insertion element repressor InsA [Replication, recombination and repair]
- insD-4 (b2860): IS2 insertion element protein InsB [Replication, recombination and repair]
- insC-4 (b2861): IS2 insertion element repressor InsA [Replication, recombination and repair]
- yqgD (b2941): DUF2684 domain-containing protein YqgD [Function unknown]
- insC-5 (b3044): IS2 insertion element repressor InsA [Replication, recombination and repair]
- insD-5 (b3045): IS2 insertion element protein InsB [Replication, recombination and repair]
- soxR (b4063): DNA-binding transcriptional dual regulator SoxR [Transcription]
- insC-6 (b4272): KpLE2 phage-like element; IS2 insertion element repressor InsA [Replication, recombination and repair]
- insD-6 (b4273): KpLE2 phage-like element; IS2 insertion element protein InsB [Replication, recombination and repair]

iModulon: CCK IS iModulon
Category: Unknown
